# intracellular membraneless organelle

Organism: Homo sapiens
Source: Gene Ontology annotations
Aspect: cellular component
Further genes annotated only to more specific terms: 5856
Evidence codes: IDA direct assay; ISS sequence or structural similarity

Organized structure of distinctive morphology and function, not bounded by a lipid bilayer membrane and occurring within the cell. Includes ribosomes, the cytoskeleton and chromosomes.

Genes annotated directly (7):
- FMR1 (fragile X messenger ribonucleoprotein 1): is active in, IDA PMID:31439799
- SQSTM1 (sequestosome 1): is active in, IDA PMID:22017874; IDA PMID:29343546; IDA PMID:29507397; IDA PMID:31857589; 1 more
- ZAR1L (zygote arrest 1 like): is active in, ISS
- CAPRIN1 (cell cycle associated protein 1): is active in, IDA PMID:31439799
- FXR1 (FMR1 autosomal homolog 1): is active in, ISS
- WNK1 (WNK lysine deficient protein kinase 1): is active in, IDA PMID:36318922
- ZAR1 (zygote arrest 1): is active in, ISS

Identifier: GO:0043232
Synonyms: intracellular non-membrane-bounded organelle; intracellular non-membrane-enclosed organelle
Parent terms: is a membraneless organelle; is a intracellular organelle
Child terms with annotated genes: kinetochore (164); chromosome (2029); nucleolus (1066); lipid droplet (103); centriole (173); aster (11); spindle (432); ribosome (259); cytoskeleton (2334); chromocenter (12); nuclear body (799); mitochondrial cloud (1); proteasome storage granule (19); ribonucleoprotein granule (706); mitochondrial nucleoid (49); contractile muscle fiber (251); deuterosome (6); synaptic ribbon (2); postsynaptic specialization, intracellular component (27); dynein axonemal particle (20); cytoplasmic lattice (5)
